# virus receptor activity

Organism: Mus musculus
Source: Gene Ontology annotations
Aspect: molecular function
Evidence codes: IBA biological aspect of ancestor; IDA direct assay; IEA electronic annotation; IMP mutant phenotype; ISO sequence orthology; ISS sequence or structural similarity

Combining with a virus component and mediating entry of the virus into the cell.

Genes annotated directly (10):
- Xpr1 (xenotropic and polytropic retrovirus receptor 1): enables, IDA PMID:9988277
- Clec5a (C-type lectin domain family 5, member a): enables, IDA PMID:18496526; IBA; IEA; ISO
- Siva1 (SIVA1, apoptosis-inducing factor): enables, IDA PMID:11601913
- Cd300ld (CD300 molecule like family member d): enables, IMP PMID:27540007; IMP PMID:27681626
- Lrp1 (low density lipoprotein receptor-related protein 1): enables, ISO; IEA
- Ace2 (angiotensin converting enzyme 2): enables, ISS; IEA; ISO
- Slc7a1 (solute carrier family 7 (cationic amino acid transporter, y+ system), member 1): enables, IDA PMID:1908564
- Cd300lf (CD300 molecule like family member F): enables, IMP PMID:27540007; IMP PMID:27681626
- Nectin1 (nectin cell adhesion molecule 1): enables, IDA PMID:38030279; IBA; IEA; ISO
- Hyal2 (hyaluronoglucosaminidase 2): enables, IDA PMID:11296287; ISO

Genes annotated directly: enables, IEA; ISO (13):
Axl, Cd81, Clec4g, Dag1, Dpp4, Gpr15, Ilf3, Lrp4, Myh10, Myh9, Slamf1, Slc20a2, Tyro3

Genes annotated directly: enables, ISO (13):
- Bsg (basigin)
- Cd209a (CD209a antigen)
- Cd209b (CD209b antigen)
- Cd209c (CD209c antigen)
- Cd209d (CD209d antigen)
- Cd209e (CD209e antigen)
- Cd55 (CD55 molecule, decay accelerating factor for complement)
- Cd55b (CD55 molecule, decay accelerating factor for complement B)
- Plscr1 (phospholipid scramblase 1)
- Plscr1l1 (phospholipid scramblase 1 like 1)
- Plscr2 (phospholipid scramblase 2)
- Pvr (poliovirus receptor)
- Vldlr (very low density lipoprotein receptor)

Genes annotated directly: enables, IBA; IEA; ISO (4):
Cd4, Cldn6, Cldn9, Cldn1

Genes annotated directly: enables, IBA; ISO (4):
- Timd5 (T cell immunoglobulin and mucin domain containing 5)
- Havcr1 (hepatitis A virus cellular receptor 1)
- Timd6 (T cell immunoglobulin and mucin domain containing 6)
- Timd2 (T cell immunoglobulin and mucin domain containing 2)

Shown not to apply (3):
- Hyal2 : enables, IDA PMID:16191204
- Hyal3 (hyaluronoglucosaminidase 3): enables, IDA PMID:11296287
- Hyal1 (hyaluronoglucosaminidase 1): enables, IDA PMID:11296287

Identifier: GO:0001618
Synonyms: viral receptor activity
Parent terms: is a exogenous protein binding
